# Amyotrophic Lateral Sclerosis

Organism: Homo sapiens
Source: Harmonizome dataset DisGeNET Gene-Disease Associations
Set type: disease
Association: gene-disease associations curated from genetic association studies
Measurement: genetic association by data aggregation from genome-wide association and other genetic association studies

A degenerative disorder affecting upper MOTOR NEURONS in the brain and lower motor neurons in the brain stem and SPINAL CORD. Disease onset is usually after the age of 50 and the process is usually fatal within 3 to 6 years. Clinical manifestations include progressive weakness, atrophy, FASCICULATION, hyperreflexia, DYSARTHRIA, dysphagia, and eventual paralysis of respiratory function. Pathologic features include the replacement of motor neurons with fibrous ASTROCYTES and atrophy of anterior SPINAL NERVE ROOTS and corticospinal tracts (MeSH).. An autosomal dominant inherited form of amyloidosis.|A degenerative disorder affecting upper MOTOR NEURONS in the brain and lower motor neurons in the brain stem and SPINAL CORD. Disease onset is usually after the age of 50 and the process is usually fatal within 3 to 6 years. Clinical manifestations include progressive weakness, atrophy, FASCICULATION, hyperreflexia, DYSARTHRIA, dysphagia, and eventual paralysis of respiratory function. Pathologic features include the replacement of motor neurons with fibrous ASTROCYTES and atrophy of anterior SPINAL NERVE ROOTS and corticospinal tracts. (From Adams et al., Principles of Neurology, 6th ed, pp1089-94) (Experimental Factor Ontology, EFO_0000253)

Genes (1169):
A1BG, A1CF, AAK1, AATF, ABCB1, ABCC2, ABCC8, ABCC9, ABCG1, ABCG2, ABL1, ACACA, ACAT2, ACD, ACE, ACHE, ACP3, ACTA1, ACTB, ACTN3, ACY1, ADA, ADAMTS3, ADAMTS4, ADAR,
ADARB1, ADARB2, ADCYAP1, ADCYAP1R1, ADGRD1, ADH5, ADIPOQ, AFF2, AGER, AGFG1, AGO2, AHR, AHSA1, AIF1, AIMP2, AK4, AKT1, AKT3, ALAD, ALB, ALDH1A2, ALG1, ALOX15, ALOX5, ALPI,
ALPP, ALS2, ALS2CL, ALYREF, AMPH, ANG, ANGPT1, ANK3, ANKRD1, ANKRD2, ANPEP, ANXA11, AOC1, APAF1, APCS, APEX1, APH1A, APOA1, APOB, APOE, APP, APRT, APTX, AQP4, AR,
ARAP2, ARG1, ARHGAP24, ARHGEF2, ARHGEF28, ARHGEF7, ARPP21, ASAP1, ASAP2, ASCC1, ASIP, ASPA, ASPM, ASRGL1, ATAD1, ATAT1, ATF6, ATG14, ATG4B, ATG5, ATG7, ATL1, ATM, ATP13A2, ATP5F1A,
ATP7A, ATRNL1, ATXN1, ATXN2, ATXN3, AZIN2, BAG1, BAG3, BAX, BBS2, BCL10, BCL11B, BCL2, BCL2L1, BDNF, BECN1, BICD2, BLZF1, BMP4, BMS1, BNIP1, BNIP3L, BRCA1, BRD3, BSCL2,
BSG, BTBD10, C19orf12, C1QB, C3, C5AR1, C9orf72, CABIN1, CACNA1A, CACNA1H, CACNA1S, CACYBP, CALB1, CALB2, CALCOCO2, CALR, CAMK1G, CAMK4, CAMTA1, CAPG, CAPN1, CAPN2, CARD16, CARM1, CASP1,
CASP12, CASP3, CASP4, CASP8, CASP9, CASR, CAST, CASZ1, CAT, CAV1, CBR1, CBS, CCDC88A, CCL18, CCL2, CCL27, CCL4, CCL4L1, CCL4L2, CCN2, CCND1, CCNF, CCR2, CCS, CD14,
CD163, CD2AP, CD34, CD36, CD40, CD40LG, CD47, CD59, CD68, CD7, CDC7, CDK2, CDK5, CDK5R1, CDK9, CDKN2A, CDKN2D, CEACAM4, CEACAM6, CEBPD, CELSR3, CENPV, CFAP410, CFDP1, CHAF1A,
CHCHD10, CHCHD2, CHGA, CHGB, CHI3L1, CHI3L2, CHIT1, CHMP2B, CHRNA4, CHRNG, CHST2, CLDN5, CLEC10A, CLEC4C, CLU, CLVS1, CNR1, CNR2, CNTF, CNTFR, CNTN4, COASY, COL11A2, COL19A1, COL4A2,
COP1, COQ2, COX8A, CP, CPNE4, CREB1, CREB5, CREBBP, CRK, CRMP1, CRP, CRYAB, CRYM, CS, CSF2, CSF3, CSNK1D, CSNK1E, CST3, CST7, CSTB, CTBS, CTF1, CTNNB1, CTNND2,
CTR9, CTRL, CTSC, CTSD, CTSL, CUEDC2, CUX1, CX3CL1, CX3CR1, CXCL1, CXCL10, CXCL8, CXCR3, CXCR4, CYBB, CYFIP2, CYP19A1, CYP1A1, CYP1A2, CYP27A1, CYP2D6, DAO, DAPK2, DBNL, DBR1,
DBX1, DCDC2, DCTN1, DCTN4, DCUN1D1, DCX, DDIT3, DDX19A, DDX20, DDX3X, DDX46, DECR1, DENR, DERL1, DES, DGAT1, DHDDS, DHFR, DHX16, DISC1, DLD, DMD, DNAAF1, DNAJB1, DNAJB2,
DNAJB9, DNAJC7, DNER, DNM1L, DNMT1, DNMT3A, DPP6, DPYD, DPYSL2, DYNC1H1, DYNLL1, EBI3, EDN1, EFNA5, EFNB1, EGF, EGFR, EGLN3, EGR1, EIF2AK2, EIF2AK3, EIF3K, EIF4G2, ELAVL1, ELAVL4,
ELP1, ELP3, ENG, EPG5, EPHA1, EPHA3, EPHA4, EPHB1, EPHB2, EPO, ERBB4, ERCC6L2, EREG, ERGIC1, ERLIN1, ERN1, ESR1, ESR2, ETS2, EWSR1, EZH2, F9, FADS3, FAM20C, FAS,
FBXO32, FCGR3A, FCGR3B, FCN3, FGF1, FGF13, FGF2, FGF21, FGF6, FGFBP1, FGGY, FHIP2A, FIG4, FIS1, FKBP10, FKBP11, FKBP14, FKBP1A, FKBP1B, FKBP2, FKBP3, FKBP4, FKBP5, FKBP6, FKBP7,
FKBP8, FKBP9, FLCN, FLVCR1, FMO1, FMO3, FMR1, FN1, FNDC3A, FOS, FOXP3, FPR2, FTH1, FTL, FTO, FUS, FXN, FZD2, GABPA, GABRA1, GADL1, GAL3ST1, GAP43, GAPDH, GARS1,
GART, GBA1, GBX2, GC, GCG, GCLM, GDA, GDF11, GDF15, GDI1, GDNF, GDPD5, GEM, GEMIN2, GEMIN4, GEMIN6, GFAP, GFRA1, GGNBP2, GH1, GHR, GJA1, GJB1, GJD2, GLCE,
GLE1, GLS, GLT8D1, GLUL, GLYAT, GNE, GORASP1, GPNMB, GPX1, GPX3, GPX7, GRAP2, GRIA1, GRIA2, GRIA3, GRIA4, GRIK1, GRIN2A, GRIN3B, GRIP1, GRM1, GRM2, GRM3, GRM5, GRN,
GSK3B, GSR, GSTK1, GSTO1, GSTP1, GSX2, GTF2H1, GTPBP1, HADHA, HAMP, HCAR1, HCLS1, HDAC1, HDAC11, HDAC2, HDAC4, HDAC6, HDAC9, HES1, HEXA, HFE, HGF, HIF1A, HK1, HLA-B,
HLA-DRB1, HLA-DRB5, HLA-F, HMGB1, HMOX1, HMOX2, HNMT, HNRNPA1, HNRNPA2B1, HNRNPA3, HNRNPC, HNRNPDL, HNRNPH1, HNRNPH2, HNRNPK, HOMER1, HOXD10, HP, HPGD, HPGDS, HSF1, HSP90AA1, HSPA4, HSPA8, HSPB1,
HSPB2, HSPB3, HSPB8, HTRA2, HTT, IAPP, ICE1, ID2, IDE, IDI1, IDI2, IFNG, IFNGR1, IFRD1, IFT74, IGF1, IGF1R, IGF2, IGF2R, IGFALS, IGFBP5, IGFBP7, IL10, IL13, IL15,
IL17A, IL18, IL18R1, IL1A, IL1B, IL2, IL23A, IL2RA, IL2RB, IL4, IL6, INA, INPP4B, INPP5B, IRF1, IRF3, ISG20, ITGA9, ITGB2, ITPR1, ITPR2, ITPR3, JAG1, JAG2, JAK3,
JDP2, JPH3, JTB, JUND, KCNIP1, KCNIP3, KCNJ10, KCNJ11, KCNJ8, KCNK2, KCNMB2, KCNT1, KDR, KEAP1, KHDRBS1, KHSRP, KIAA0040, KIAA0513, KIF1B, KIF3C, KIF5A, KIF5B, KIFAP3, KIFC3, KIR3DL1,
KITLG, KL, KLF4, KMT5A, KPNB1, L3MBTL1, LAMA3, LAMC1, LAMC2, LAMP1, LANCL1, LAT, LCN2, LDLR, LEP, LGALS1, LGALS2, LGALS3, LGALS4, LGR5, LIF, LIG4, LILRA2, LMLN, LMNB1,
LONP1, LRP4, LRRK2, LSM2, LTBR, LUM, LXN, LY6E, LZTS3, MAGEE1, MAGT1, MAK16, MAOB, MAP1B, MAP2, MAP2K5, MAP3K5, MAP3K7, MAP3K8, MAP4K3, MAP4K4, MAPK1, MAPK14, MAPK3, MAPK8,
MAPK9, MAPT, MARCKS, MASP1, MATR3, MB, MBP, MC4R, MCIDAS, MCOLN1, MCU, MDH1, MECP2, MED19, MEF2A, MEF2C, MET, METTL21A, MFAP1, MFN1, MFN2, MGAM, MGLL, MGRN1, MIF,
MIP, MLC1, MMP14, MMP28, MMP7, MMP9, MNX1, MOB3B, MOBP, MOK, MPZ, MRC1, MRPS30, MSC, MSMB, MST1, MSTN, MT-ATP6, MT-CO2, MT-ND5, MT1A, MT1B, MT1E, MT1F, MT1G,
MT1H, MT1M, MT1X, MT2A, MTDH, MTHFR, MTHFSD, MTNR1A, MTNR1B, MTOR, MTPAP, MUSK, MYBPH, MYC, MYH15, MYH6, MYH9, MYO6, MYOD1, NAIP, NAMPT, NAP1L1, NAT10, NCAM1, NDRG2,
NEDD8, NEFH, NEFL, NEFM, NEK1, NES, NEUROG1, NFE2L2, NFIL3, NFKB1, NGB, NGF, NGFR, NGLY1, NIF3L1, NIPA1, NKTR, NLN, NLRP3, NMD3, NME9, NOC2L, NONO, NOP53, NOP56,
NOS1, NOS2, NOTCH1, NOX1, NPEPPS, NPY, NR1I2, NR2C2, NRF1, NRG1, NRGN, NRP1, NRXN1, NRXN3, NT5C3B, NTF3, NTF4, NTRK1, NTRK2, NTRK3, NUDT1, NUP107, NUP153, NUP205, NUP62,
NUP98, OCLN, OGA, OLFM1, OLFM4, OLIG2, OPA1, OPCML, OPTN, OSBP, OSBPL3, OTOG, OXR1, P2RX1, P2RX2, P2RX3, P2RX4, P2RX5, P2RX6, P2RX7, P2RY1, P2RY12, P2RY2, P4HB, PABPC1,
PABPN1, PADI1, PADI4, PAH, PANX1, PAPOLA, PARK7, PARP1, PAWR, PCBP1, PCSK2, PCYT1B, PDAP1, PDC, PDGFA, PDIA2, PDIA3, PDLIM3, PDSS1, PEDS1, PEDS1-UBE2V1, PENK, PFN1, PFN2, PGK1,
PHB1, PHGDH, PICK1, PIGL, PIK3R4, PIN1, PINK1, PKN1, PLA2G4A, PLCB1, PLCD1, PLEC, PLP1, PLXNA2, PNO1, PNPLA6, POLDIP2, POLDIP3, POMC, PON1, PON2, PON3, POTEF, POU5F1, PPARG,
PPARGC1A, PPARGC1B, PPIA, PPID, PPIF, PPIL2, PPM1D, PPP1R15A, PRDX2, PRDX6, PRKCA, PRKCB, PRKN, PRMT1, PRMT8, PRNP, PROM1, PRPH, PRRT2, PRRX2, PSAP, PSD3, PSEN1, PSIP1, PSMA7,
PSMC4, PSMD2, PTAFR, PTBP1, PTEN, PTGER2, PTGER3, PTGES, PTGS2, PTK2B, PTPA, PTPRN, PTPRZ1, PTS, PURA, PVALB, RAB11A, RAB1A, RAB29, RAB3GAP2, RAB5A, RACK1, RAG2, RALGDS, RAMP3,
RAN, RANBP2, RANGAP1, RARA, RASGRF1, RBBP9, RBM45, RBM8A, RBMS3, RBP4, REG1A, REG3A, RELA, REM1, REST, RET, RHOT1, RIGI, RIPK1, RIPK3, RMDN3, RNASE1, RNASE4, RNASEL, RNF112,
RNF19A, ROCK2, ROPN1L, ROS1, RPS17, RPS25, RPS27A, RRAD, RREB1, RRM1, RRM2, RTN4, RTN4R, RUBCNL, RXRA, S100A4, S100A6, S100A8, S100A9, S100B, SAGE1, SARM1, SCD, SCFD1, SCG2,
SCGB1A1, SCN8A, SCNN1A, SEL1L, SELENBP1, SELPLG, SEMA3A, SERPINA1, SERPINA3, SERPINF1, SETX, SFPQ, SGCG, SGK1, SH2B3, SH2D1A, SHBG, SHC1, SHH, SI, SIGLEC7, SIGMAR1, SIL1, SIRT1, SIRT2,
SIRT3, SIRT5, SIRT6, SIX2, SLC11A2, SLC12A2, SLC12A4, SLC12A5, SLC17A5, SLC17A6, SLC18A2, SLC1A1, SLC1A2, SLC1A3, SLC25A12, SLC25A37, SLC2A4RG, SLC30A3, SLC30A6, SLC33A1, SLC35A1, SLC40A1, SLC52A3, SLC6A1, SLC6A3,
SLC7A11, SLC8A3, SLC9A9, SLCO6A1, SLPI, SMCR8, SMN1, SMN2, SMUG1, SNAI1, SNAP25, SNCA, SNCG, SNPH, SNRPN, SNURF, SOAT1, SOD1, SOD2, SOD3, SORT1, SOS1, SOX10, SOX2, SOX5,
SOX9, SPAG11A, SPAG11B, SPAG8, SPAST, SPDYA, SPG11, SPP1, SPTBN1, SQSTM1, SRCIN1, SREBF1, SRR, SRRM2, SS18L1, SST, ST3GAL3, STAT3, STAT5A, STK36, STMN1, STMN2, STRADB, STUB1, STXBP1,
SUGP1, SULT1E1, SUMO1, SUMO2, SUMO3, SUN2, SUN3, SUPT4H1, SUSD2, SYNJ1, SYNJ2, SYP, SYT1, SYT9, TAAR6, TAC1, TACR1, TAF12, TAF15, TANK, TARDBP, TAT, TBCB, TBK1, TCF3,
TDP1, TEAD1, TFAM, TFEB, TFIP11, TFPI2, TGFB1, TGFB2, TGM2, TGM6, THEM4, THY1, TIA1, TIAM1, TICAM1, TIMP1, TIMP2, TIMP3, TLE3, TLR2, TLR4, TMED9, TMEM106B, TMPRSS13, TMPRSS6,
TMSB4X, TNF, TNFRSF10B, TNFRSF1A, TNFRSF1B, TNFRSF21, TNFSF14, TNIP1, TNKS, TNPO1, TP53, TP73, TPH2, TPO, TPPP, TPTEP2-CSNK1E, TRAK2, TREM2, TRIM27, TRIM69, TRPM2, TRPM7, TSBP1, TSHZ1, TSPO,
TTBK1, TTBK2, TTN, TTR, TUBA1A, TUBA1B, TUBA4A, TUBGCP4, TUSC2, TXN, TXNRD1, UBC, UBE2H, UBE2V1, UBN1, UBQLN1, UBQLN2, UBQLN4, UCHL1, UCP1, UCP2, UCP3, UGCG, UNC119, UNC13A,
UNC13B, UPF1, UTRN, VAPA, VAPB, VCP, VDAC1, VDR, VEGFA, VGF, VIM, VPS54, VRK1, VSNL1, WASHC5, WDR41, WDTC1, WIPI1, WNK1, WNT3A, WNT5A, WNT7A, XBP1, XDH, XIAP,
XPO1, XPR1, XRCC1, XRCC5, XRN1, YWHAQ, YWHAZ, ZFYVE26, ZFYVE27, ZKSCAN7, ZNF106, ZNF253, ZNF436, ZNF512B, ZNF569, ZNF629, ZNF704, ZNF763, ZNHIT3

Link: https://www.disgenet.org/browser/0/1/0/C0543859
